# anauxetic dysplasia 2

Organism: Caenorhabditis elegans
Source: Alliance of Genome Resources disease annotations
Evidence codes: IEA electronic annotation

A spondyloepimetaphyseal dysplasia that is has material basis in homozygous or compound heterozygous mutation in the POP1 gene on chromosome 8q22.

Associated genes (1):
- popl-1 (Ribonucleases P/MRP protein subunit popl-1): implicated via orthology, IEA based on POP1 (Hsa)

Identifier: DOID:0080962
Synonyms: ANXD2; POP1-RELATED CONDITION
Parent terms: is a autosomal recessive disease; is a anauxetic dysplasia
